Transcription factor: TFCP2 (transcription factor CP2)
Species: Homo sapiens
Database: TFLink, small- and large-scale evidence

Targets (79):
MRPS27, KMT2E, NADK2, MAP2K5, KRT18, ZNF627, ZNF561, XPO1, GPCPD1, TMEM248, NFE2, ZC3H4, CDC42SE1, METTL1, CDK4, ODC1, CHLSN, ODR4, UBE3B, RAB11A, FGA, TPR, KCTD10, PLK1, SNX8,
KDM6B, MTBP, RNASE4, SDSL, EEF1AKMT3, USP22, KAT5, SRY, PAX6, EIF4G2, PTMS, PTPRZ1, UBE2K, H3-3A, TNRC18, RPS12, MRPL48, TMBIM6, TYMS, CDKN2A, YWHAE, PLA2G6, SCN5A, SPRYD3, PTP4A1,
ANG, SPP1, HECTD2, FN1, STAT6, WNT11, NR4A2, TEP1, LARP4, H2BC15, GSK3B, A2M, SNX24, PHYH, OGA, DUS3L, GABPB2, FAM3D, MCOLN3, CCNG2, TF, DLGAP4, MRPL13, WT1, ARRDC3,
AHNAK, SIN3B, SLC3A2, BCL3
